# cerebral atherosclerosis

Organism: Homo sapiens
Source: Alliance of Genome Resources disease annotations
Evidence codes: IAGP association of genotype and phenotype

An atherosclerosis of the cerebral vasculature.

Associated genes (1):
- KALRN (kalirin RhoGEF kinase): implicated, IAGP PMID:30232674

Identifier: DOID:12720
Synonyms: cerebral atheroscleroses
Parent terms: is a atherosclerosis
